Blood spots
Homo sapiens, DisGeNET, all sources

UMLS: C4732730
Class: Disease or Syndrome

Score 0.1 to 0.3 (1):
GLA

Score below 0.1, mostly text-mined (115):
FMR1, SI, MGAM, CRP, LRP2, MCF2L, RUNX1, G6PD, ETV6, GAA, ALB, ARSB, CHIT1, GALC, GJB2, CXCL10, KMT2A, QDPR, ACADM, APOB, BTD, CFTR, CP, DMD, GBA1,
GSTM1, IDUA, PAH, SERPINA1, SMN1, TRBV20OR9-2, TFRC, PDSS1, HPGDS, DNAJC5, ABL1, ACADS, ACTB, ADH1B, ALAD, ANGPT2, APOE, ARG1, ATP7B, BCR, BDNF, VPS51, RUNX1T1, CSF2, CTAA1,
CYP21A2, CFD, EDA, F5, FAH, FLT1, FN1, GALT, GBA1LP, GLB1, GNAS, GSM1, GSTT1, GUSB, HADHA, ICAM1, IGFBP1, IGH, IGHA1, LAMC2, LGALS9, LIPA, LNPEP, MBL2, MME,
MSMB, MST1, MT-CYB, MMUT, MYH11, NUCLEOLIN, NOTCH1, PNP, PBX1, SLC26A4, SERPINB6, PPT1, PRB1, RHD, BRD2, SHBG, SMARCB1, SMN2, SMPD1, SNCA, TAL1, TGFA, TTR, TYR, SUMO1,
VEGFA, ANC, PER2, HACD1, CAP1, SORBS1, FTCD, BRD4, TMPRSS13, HDGFL2, ATAD1, LMLN, ARSH, POTEF, FMR1-IT1
